# positive regulation of CD4-positive, CD25-positive, alpha-beta regulatory T cell differentiation (GO:0032831)

Organism: Homo sapiens
Source: miEAA, GO Annotations indirect mature

microRNAs (73):
- hsa-miR-105-5p
- hsa-miR-1224-5p
- hsa-miR-124-5p
- hsa-miR-1249-5p
- hsa-miR-1250-3p
- hsa-miR-1265
- hsa-miR-128-3p
- hsa-miR-1304-5p
- hsa-miR-141-5p
- hsa-miR-147a
- hsa-miR-148a-5p
- hsa-miR-153-5p
- hsa-miR-1972
- hsa-miR-204-5p
- hsa-miR-21-5p
- hsa-miR-210-3p
- hsa-miR-211-5p
- hsa-miR-216a-3p
- hsa-miR-22-5p
- hsa-miR-224-3p
- hsa-miR-2276-5p
- hsa-miR-27a-3p
- hsa-miR-27b-3p
- hsa-miR-31-5p
- hsa-miR-3127-5p
- hsa-miR-3148
- hsa-miR-3153
- hsa-miR-335-3p
- hsa-miR-3681-3p
- hsa-miR-3688-5p
- hsa-miR-371a-5p
- hsa-miR-371b-5p
- hsa-miR-372-5p
- hsa-miR-373-5p
- hsa-miR-3911
- hsa-miR-3915
- hsa-miR-3918
- hsa-miR-3928-3p
- hsa-miR-3978
- hsa-miR-4469
- hsa-miR-4496
- hsa-miR-4689
- hsa-miR-4755-5p
- hsa-miR-4764-5p
- hsa-miR-4779
- hsa-miR-5006-3p
- hsa-miR-502-5p
- hsa-miR-522-3p
- hsa-miR-548c-3p
- hsa-miR-5584-3p
- hsa-miR-5584-5p
- hsa-miR-5692a
- hsa-miR-5696
- hsa-miR-579-3p
- hsa-miR-593-5p
- hsa-miR-6124
- hsa-miR-616-5p
- hsa-miR-623
- hsa-miR-627-3p
- hsa-miR-642a-5p
- hsa-miR-644a
- hsa-miR-664b-3p
- hsa-miR-665
- hsa-miR-6733-5p
- hsa-miR-6739-5p
- hsa-miR-6797-5p
- hsa-miR-6832-3p
- hsa-miR-6858-5p
- hsa-miR-6875-3p
- hsa-miR-6887-3p
- hsa-miR-6892-3p
- hsa-miR-7853-5p
- hsa-miR-891a-3p
